microRNA set: PPTC7
Species: Homo sapiens
Database: miEAA, miRTarBase mature

microRNAs (81):
- hsa-miR-1468-3p
- hsa-miR-149-3p
- hsa-miR-873-3p
- hsa-miR-4749-5p
- hsa-miR-2113
- hsa-miR-30c-1-3p
- hsa-miR-4789-5p
- hsa-miR-6785-5p
- hsa-miR-548f-5p
- hsa-miR-646
- hsa-miR-18a-3p
- hsa-miR-15b-5p
- hsa-miR-4258
- hsa-miR-4728-5p
- hsa-miR-3689c
- hsa-miR-6514-3p
- hsa-miR-4706
- hsa-miR-6768-5p
- hsa-miR-570-3p
- hsa-miR-541-3p
- hsa-miR-6779-5p
- hsa-miR-30c-2-3p
- hsa-miR-30b-3p
- hsa-miR-4496
- hsa-miR-518a-5p
- hsa-miR-6780a-5p
- hsa-miR-510-3p
- hsa-miR-548x-5p
- hsa-miR-3689a-3p
- hsa-miR-421
- hsa-miR-548aj-5p
- hsa-miR-5008-5p
- hsa-miR-1273h-5p
- hsa-miR-329-3p
- hsa-miR-4709-5p
- hsa-miR-548g-5p
- hsa-miR-1228-5p
- hsa-miR-2116-3p
- hsa-miR-4672
- hsa-miR-30e-5p
- hsa-miR-19b-3p
- hsa-miR-527
- hsa-miR-6788-5p
- hsa-miR-30b-5p
- hsa-miR-603
- hsa-miR-3941
- hsa-miR-100-3p
- hsa-miR-744-5p
- hsa-miR-7977
- hsa-miR-4327
- hsa-miR-654-5p
- hsa-miR-24-3p
- hsa-miR-6811-3p
- hsa-miR-3122
- hsa-miR-548aw
- hsa-miR-6847-3p
- hsa-miR-3689b-3p
- hsa-miR-6799-5p
- hsa-miR-4726-3p
- hsa-miR-450a-1-3p
- hsa-miR-362-3p
- hsa-miR-93-5p
- hsa-miR-3913-5p
- hsa-miR-1273h-3p
- hsa-miR-8485
- hsa-miR-30d-5p
- hsa-miR-383-3p
- hsa-miR-887-5p
- hsa-miR-6883-5p
- hsa-miR-26b-5p
- hsa-miR-214-5p
- hsa-miR-548e-5p
- hsa-miR-6513-5p
- hsa-miR-19a-3p
- hsa-miR-4284
- hsa-miR-3678-3p
- hsa-miR-8066
- hsa-miR-7106-5p
- hsa-miR-30a-5p
- hsa-miR-30c-5p
- hsa-miR-4660
